# Liver (part 4 of 6)

Organism: Homo sapiens
Source: Enrichr library Jensen TISSUES
Set type: genes or proteins expressed in a tissue or cell type
Resource: http://tissues.jensenlab.org/

Genes, continued:
PSMC4, FGFBP3, DLX2, PSMB6, HSP90AB1, CD8B, IFITM3, PDIA5, SRGAP2, INTU, ORC5, RBM7, SUPT6H, SLC17A2, IMPACT, PAN2, XKR8, INHBC, PASK, DNM2, CDC16, PPP1CA, VPS26C, EHMT2, SPMIP10,
MLLT1, ZNF18, MBTPS1, ALDH5A1, PARG, GLRB, LMBR1, CCDC24, RBMXL2, STX2, MLST8, CHRDL2, LRRC23, ZNF574, FAM47C, CCNP, NXPE4, GGPS1, MINAR1, HOXA4, BCAS2, H3C12, DNAH6, OCLN, AURKAIP1,
NAGK, ATP8B4, OLFM4, UPP2, CIPC, MPPED1, CYP11A1, LCN2, PLEKHG4B, FBXO45, SLITRK4, BACH1, PSD4, NCKIPSD, SLC5A3, NUP133, EXOC4, NUDT5, UNC5CL, SNX12, ANTXR1, NSRP1, MOCS2, SPRED2, HSPA4,
CABLES1, TRIM69, TCF19, RND2, SNHG16, PRAP1, CACNB4, TAMM41, TRPM6, PWP1, GALC, BTBD10, CLDN9, TRIM35, TTC7B, NBPF14, ABCC2, ASCL4, SOCS1, RPAP1, UCP2, THPO, FARS2, CCNT1, RAMP2,
CHD2, ABHD16B, CEP350, CKB, SNX1, TTYH3, CNTN5, MBD4, USP22, FAM86C1P, HRC, CD38, GINS3, TEAD4, HOXB9, ORM2, CLASP1, COPS7A, DDR1, TIMM17B, P2RY11, SETD1A, SETD2, CDC40, CPTP,
DBF4B, ZNF780B, ATIC, THAP6, ENY2, CES3, POMT1, AURKB, GRB2, PPIP5K1, WNT6, LYPD3, MEX3C, STX4, ZNF461, STARD3NL, ZNF626, H2BC9, TMEM101, ZNF707, SNRNP70, NR2C2AP, SLC25A3, TATDN3, DPYD,
CCDC69, RAB7A, SEC14L2, MPST, SUCO, KLK14, OR4K1, BTBD7, LRIG1, ARHGDIA, C8orf58, BHLHE22, DIPK1B, IFT172, RGS10, GNAT2, TTC12, LOC100506302, OSBP, TRIM56, C2orf15, IL1B, SELENOW, NPTN, GOLGA6L6,
ATP6V1B2, DCLRE1C, CWC27, COL4A1, DEFB134, CTTNBP2NL, AQP9, SSX2B, PGBDF, SLCO1B3, RPS25, SAMD11, DERA, ZNRF4, H4C12, TTN, PPP1R3E, BBS4, TP53I3, TRIP4, OR56B4, HTRA3, DHRS3, E9PAM4, SIRT6,
PDE6G, DIRAS2, PAIP2B, PML, ZNF791, IRAK1BP1, VCF1, MBNL1, RNF113A, TUSC2, PDE3B, AL603926, PRDM4, SLC25A19, ACP1, TBC1D4, ELMO2, SPMIP6, SSX2, PHLPP1, LYSMD2, TXLNA, GDI2, NCOA4, PRLR,
TPRA1, GNGT1, MAN2B2, CRHR2, ZNF251, ZNF525, LAMTOR1, LINC03042, REV3L, HSD17B13, RBM12B-AS1, UGP2, LOC100128264, AFF1, CHD3, EIF4EBP3, ATP1A1, C3orf18, NGF, NPTX1, RAB9A, MNAT1, ALOXE3, PNMA3, MAMDC2,
FCGR2A, WDR1, KCNK9, SLC43A1, OR51M1, HPCA, ANGEL1, AGAP9, MAMLD1, SPC25, UFSP1, LILRB4, SCYL3, ZNF680, ABL2, KCNIP1, TIMM50, EEF1AKMT1, ROR2, DDX6, B3GNT4, CNOT6, CFAP54, FAM114A2, RBM25,
PEX19, ALDOA, GIMAP8, SLC25A18, ADAM12, RBBP8NL, GABPB2, LYAR, PKP2, ABCB7, TMPRSS11A, TEX15, ALG8, AP2A1, NLRP2, EXD1, CALHM4, UPF2, DGKQ, SLAMF9, GPR146, KIAA1328, ETF1, RPL6, MT-CO1,
TMPPE, FAM234B, SDC3, DHX32, CYP51A1, MGAT3, EPCIP, NBL1, PHF11, SLC38A2, MTF2, CA9, NKX2-8, SDHA, MMUT, FAM111B, MRPS17, RFC2, PSEN1, ILF3, PRODH, HAP1, H2BC4, CTBS, CCDC163,
RPS17, Q9H351, PLA1A, SPANXB1, CHN1, KRTAP9-7, CDK9, AGAP4, SUPT4H1, XPR1, PGRMC1, GNG11, TBC1D30, SUPT16H, TTC28, ST8SIA1, PRICKLE2, NAA15, CHST10, JPT1, IGIP, DOP1B, CGN, SEPTIN4, TMSB4X,
HMX2, SLC52A2, CNNM3, ANKRD33B, MTHFD2L, DUSP7, MAPRE3, CDC42, WNT16, CFAP58, PDGFRA, STEAP1B, METTL21A, ZNF814, PLEKHG1, CFAP70, LINC02691, CTAGE8, RPLP1, FNDC9, AGRP, CILP, NUFIP1, GUCY1A2, P2RX4,
IREB2, SPACA9, GEMIN7, TRPV5, NFKBIA, SNRPA, PARP1, CDC34, IL1RAPL2, KNG1, GFRA3, SAMD12, AADACL4, SLMAP, MICOS13, PQBP1, ANKRD30A, GPR137C, ZNF714, TUBB6, PNKD, ETNK2, UBE2E3, FRAT1, SIRPA,
ELK3, COG2, TGFB3, ATPAF1, SYK, UACA, LRP3, GIMAP6, JAGN1, RPL21, NAT2, PAGE3, FXYD1, PURB, DYNLT2B, PDGFB, UBQLNL, CCL14, CYP4V2, SLC16A7, AADAC, NDUFS1, INF2, GK5, ZFAND3,
SSBP2, ZBTB14, GDAP2, CFAP410, TH, TIMD4, ACOT2, SPTLC2, NDFIP2, BORCS7, STRA8, MBOAT1, TTPA, TMEM192, FLACC1, CRYBB2, TLR3, KICS2, CA13, MCM3AP, EYS, CCND3, MLEC, HAUS2, SPINK1,
TAF4, EFTUD2, CDC42EP2, CRX, FAM168A, RPS15, SLC12A8, HTRA4, MRPL23, UNC119, SIRT3, NRXN3, B4GALNT1, MPG, GNA13, EPB41L1, STK35, ABCG5, APOBEC3A, CBLB, SMARCC2, XPO1, PCDH20, LYG1, SMYD4,
PGGHG, TBC1D5, DLX3, ABHD18, MTRR, IL7R, NR2F6, THNSL1, SPRY4, ALKBH8, AKNA, NRAP, IPCEF1, ZSCAN5B, CFAP45, LGMN, PHLDA3, ASB8, MAD2L1, SCNN1G, ADCK1, C2CD2, MACROD2, MPP7, TUFM,
PCDH19, ZNF605, KRTAP4-7, NFKBIB, MICU3, KRABD5, ZNF263, TMEM127, RECQL5, KIF4B, USP29, USP37, KCNJ5, GAR1, SYBU, OR6B3, ENDOV, CASTOR2, DCST1, WDR18, NXT2, Q8NAX6, TPPP3, CDK8, TMTC1,
ZDHHC24, USP25, CAPN12, ACTA2, FKBP7, BCKDK, AKAP13, MARK4, KLHDC8B, MFSD11, MED20, SLC25A41, NAALAD2, MTERF3, OSBPL10, ERMP1, ARHGEF5, SCRT1, EXOSC8, PRPF31, HES2, EDF1, RIMKLB, AURKA, ADAMTSL4,
TIPIN, MED24, GLB1L2, PLOD3, ZNF213, ADAD1, TBK1, ATP5F1B, APOL3, AGBL1, HBD, UBE2K, ZC3H18, RGPD3, POLR3D, PCDHB11, SDR9C7, NHSL3, CPT1C, NHLRC1, SPX, ABI2, RPS26, PCMTD2, ZNF524,
MT3, CREB1, AIF1L, DMP1, HLA-DMA, ZNF518B, LYRM9, B1H0U8, CITED2, EIF3G, ZNF140, ZNF512B, TGFB1, GOLGA8B, GPSM1, SNX6, RNF214, NHP2, PCOLCE, PEX6, C9JKK2, FOLR3, DOT1L, LSM1, CLSTN3,
PLGRKT, LILRA1, MID1, ALKBH4, MUC5B, ATP6V1B1, IFI30, SIAH2, RAB40B, MSLNL, KHSRP, MANSC1, ALCAM, UIMC1, GOLGA3, HSD17B8, IRS4, DNM1L, UTP6, GALNT10, ISL2, FAM20C, FGR, KRT77, MISP,
RIPK4, FXYD3, GRK5, IL17D, CLEC2B, ZNF581, ERVFRD-1, MAPK15, SAFB, DYNC1LI2, RNF217, PELI1, CD300LG, ROCK1, HMX1, CPE, FAM20B, ITGAM, ADGB, OR4C3, BCAT2, OR1A1, SSBP4, XIRP1, RHBG,
TRIM25, S100PBP, ATP5MC1, SRRM2, ZNF709, MPC2, PHLDA1, KIAA1614, CCDC30, TP53BP1, KIF13B, WDR20, CCDC42, SOCS3, INCENP, GPRASP1, CORO6, SYNJ2, RPS27A, OR1M1, HDAC3, CASQ1, CXorf38, POLR1E, BAG6,
STAB2, FBXW11, LMNB1, OSBPL7, ADGRA3, DUSP10, ANKHD1, CILK1, SART1, USH1C, TTC24, TRPC7, MCOLN1, ALS2, RDH10, FLVCR1, RTP3, GRINA, WDR19, DOCK10, DNAH14, ZNF622, DCTN5, SC5D, RPS4Y1,
LRRC8E, RESF1, STOX1, NGFR, C1D, KCNT2, FCGR2B, EML6, PCCA, TBX3, HNRNPA1, FBLIM1, PRXL2B, AXIN1, PDYN, RAB6B, KDM5D, TBCC, FLG2, SH3RF3, TTC1, SIGIRR, CIMAP2, CDKN2D, SEMA4F,
C14orf119, TNFSF14, ABAT, FCGRT, SPCS3, GPR152, CLDN10, LINC02692, LHFPL2, ALPP, NFIX, LINC02875, GALK1, PDAP1, EEF1D, COQ9, ZNF441, PLA2G6, TMEM94, RPS18, SSX2IP, SULT1C3, SULT2A1, ZFPM1, DPM2,
SGCB, ANKZF1, CCL21, CAMSAP2, PMP2, EPX, SLC27A4, DSE, PNMA8B, CBLN4, SH3BP4, OTOGL, HDAC7, CPNE7, SLC6A2, ZFP42, DEF6, C20orf96, HAS1, PLEKHA4, TMEM185A, OGDH, JAML, EWSR1, VCX2,
SEC13, ZZZ3, PHB1, PSMB7, EIF2A, AP4S1, DIXDC1, CATSPERT, UNC5B, FGD4, IL24, SECISBP2L, FUT8, PLEKHA3, PKNOX2, KLF9, CLEC18B, GADD45A, CD46, FDPS, MT-CO3, H2AC13, NHLH1, TBX22, KRT72,
TTF2, SWSAP1, TBX21, HILPDA, CXCL9, SEZ6, GARIN5A, DISP3, PUF60, PRPF4, MMGT1, PRRC1, KLF4, PLA2G2A, MON1B, COMMD9, INTS12, KIF16B, NYAP2, NPHP1, HOXC13, SPIN3, FCN3, ERCC4, COIL,
CELSR1, CD22, B4GALT3, RFLNA, CCT7, ZNF383, FBN3, MED18, NDUFA10, PATJ, ADH7, ARMH4, MTMR11, RWDD2A, NPHS2, EEF2KMT, CAMK1D, FPR3, GTF2H2, TMEM170A, NAA30, SMPD3, RBMS2, PLEKHA2, AC145212,
CLECL1, CCBE1, SLC4A1, ARHGDIB, CEP89, CGNL1, PTER, TMEM39B, TRMT10B, SLC43A2, MRPL46, NRTN, ZNF207, SCAMP4, NAT8, SMIM20, LMAN1L, RMND1, NHEJ1, ALDH3A2, COLEC10, ARHGAP17, ATRIP, GABRE, CPNE6,
ZBBX, FEN1, ATXN1L, MYOZ1, RAD9B, SMU1, DAPK2, GID4, RAB27B, PSMA4, DPF2, RAB5A, CCDC172, PPWD1, SERPINE2, NIT2, ADIPOR1, PHKB, ETFRF1, DDX21, ATL3, PIDD1, PI16, PLEKHM3, TRAPPC9,
AADAT, SSR2, SMAD6, RBM28, POLR3C, NECAB2, GIMAP2, IL18RAP, PBRM1, HHIPL2, KRT4, ZNF670, SLC1A3, ACYP2, IL10RA, ATP5MC2, F7, SDR39U1, TMEM231, KIAA1586, TBXAS1, HBS1L, SQLE, PEX13, ZNF70,
DOK4, MT-ND3, UBA7, GPRIN2, AHSA2P, ZFP36L2, IL22RA2, NPAS2, SLC1A5, PKNOX1, ATP5PO, CDH22, FSD1, SRSF1, TNFRSF19, ZNF551, ADGRL3, TRIM16L, SYMPK, ABCC8, SDHAF2, AZIN1, DDIT4L, CEP164, CEP170B,
MEI1, EAF2, FZD5, CERKL, FRMD6, GARIN2, SAMD1, PPP5D1P, ADSL, PRDM11, SSH1, HSCB, RFTN2, TET3, PADI4, DRD5, A8MUH5, FBXL16, COMMD10, SMIM29, OSGIN1, CKMT1A, PRKAG2, NELFB, SIRT5,
BDH1, ADAM29, PIK3CA, PSMB10, RABL2A, PDCD6, RASAL3, DHRS12, CYB5A, RAP1A, RUFY1, CYP4A11, TUBB4A, GAP43, DGAT2, FBXW4, SUGT1P3, GPRC6A, PFDN5, KIF3C, FBN1, CHRNA10, MZT2A, SERGEF, LDHC,
ZNF287, FGF7, TMEM9, PBDC1, ALKBH2, KCNK15, HEXB, UGT3A2, MMS22L, LDHD, DRG1, CNMD, GLA, VASN, MYO9A, NIPAL4, CKM, RPL30, CEP83, ZNF462, TBPL1, NOXRED1, FBXO3, NECAP2, UBE2U,
LMO2, SLC39A9, GAS6, IFNAR2, MRPS16, MAGT1, PHETA1, TMEM116, PLA2G5, VASP, KCNA6, FPGS, TMEM44, DEPDC5, CCDC9, DCTN4, FAM186A, PTTG1IP, NLRC5, TENM4, RPS29, EXOSC1, A4D1Z2, SLC39A13, CES4A,
TUBA4A, AFG3L2, TMEM204, RLN3, PTPN6, HPN, NOL3, CTAGE1, HYDIN, SRPRB, CNOT12, H6PD, PPP2R5D, ASAP1, CSMD2, POLD4, ROMO1, UBE2D1, KDM1A, CAMK2G, FAM153CP, PSEN2, FAM174A, ANKS1B, HSPA1L,
STARD6, TBCK, MATN1, EHBP1L1, FMNL3, TASOR, UBE2Q1, CRCP, CIB4, HPCAL4, GTPBP8, CDC50B, LZTR1, POTEF, SIPA1L2, AQP3, GDAP1L1, KCND1, POLR2A, SOAT1, MINK1, MEP1B, NACAD, ZCWPW1, MT-CO2,
FAM20A, CD70, NFASC, LAMP5, ADIPOR2, SCN1B, HSPA4L, VWA5B1, TCP10L2, SULT1E1, C14orf180, ARG1, KRT40, USP40, LRRCC1, HCK, FAM151A, SLC25A53, NPFFR2, GPR176, TSHZ1, ADGRG5, GRIN2D, GP1BA, ZFP37,
SLC22A23, ZNF157, PSMB4, ZDHHC13, POLR2E, RNF11, ATP6V0E2, F6X152, NUP214, ZNF764, SLC6A20, FLRT1, TMEM170B, TBPL2, OR1E1, KIFC3, NOTCH2NLA, SYNPO, TNRC18, C9orf85, VPS52, CHMP6, TFPI2, LOC100129307, LSM4,
RND1, MAGI3, NELFE, RET, ATG12, E2F7, NIPA2, CERK, RIPOR2, ANKRD9, RPN1, NFIC, ELMOD2, MSH5, MTPAP, GPR137B, ING5, DHX34, CRTC2, CDHR3, SWT1, CTCFL, CAPN11, COL4A3, DAZ2,
PPARG, NDEL1, RTKN2, EFNB2, ATP10D, GMPPB, WDR49, H4C7, ABCG1, PLSCR1, PCNX1, RPL41, RPS9, HK1, SIGLEC10, ZNF763, AUP1, IQUB, NSUN4, QTRT1, GNGT2, ZNF512, CDIPT, FAHD1, ZNF600,
NAGA, CEP43, COLEC11, ABHD6, HTR7, SUMF1, TSPY2, KNL1, RAPGEF1, ELOA3P, CECR2, SLC41A2, DENND2C, POP5, ZNF695, SHH, AQP12A, CROCC, CYP27B1, SLC6A13, MRPL14, CRADD, HNF1B, EPS8L2, CLASRP,
FAM53B, METRNL, RYK, KIF15, PABIR3, CEP68, MOK, GSPT2, DIS3L2, PPFIBP1, CYP4X1, ZFP41, TCOF1, Q1AN28, C9orf72, TEX22, LMF2, ZNF202, TFAP2D, FADS6, CSRNP2, PSAP, DDHD2, COL12A1, CIART,
INPP5K, GPR45, TUBB4B, FAM177A1, ADHFE1, IGF2BP3, LAD1, RPS3, HLCS, FAM3C, NDUFB6, UBAP2L, CLIC3, F12, MRPS11, UNC93A, LYPD6, DNAH2, PLCL2, PLPPR2, SLC2A2, IFIT1, LOC100132247, PRF1, AARS2,
BGLAP, TRIM67, PTGDS, CCND1, CHMP2A, NEURL4, CHRNA2, BAG1, AMMECR1, PCM1, MYH13, SMG1, TPK1, KLRG1, CIAO2A, SLC14A1, MRPL50, PPP1R37, B8ZZY5, DNASE2, ZSCAN16, RNF175, ZSWIM3, CSF2RB, VAMP8,
PLEKHM1, APBB1IP, CLC, BCL2L11, TEKTIP1, ZNF431, ART4, EIF2B5, PROZ, SLC22A10, CDK5RAP3, NIP7, CREB5, CCDC82, DHFR2, SHMT1, TNPO2, TASP1, NAP1L6P, ZBTB1, LEMD3, CLPSL2, TIGD2, PEX16, CDK5,
ZNFX1, USP42, PDHB, SCP2D1-AS1, CELF2, EFNB1, STK25, DCC, CRYGD, CFAP97, ERAL1, RNH1, ABCB4, CAND2, AOX1, CLPP, LY86, NUMBL, ATMIN, ARHGEF10, F5H2M6, SLX9, GSTM4, SARNP, DPM3,
MAD2L2, PLAUR, CYSRT1, GPT2, SYDE2, NUDT21, ZNF875, RIMS2, CMPK1, GPN3, TSLIG2, MN1, CEBPD, INTS7, TMC7, DDX18, GDPD1, HUS1, FKBP15, ACVR1B, USP15, ZNF134, CADM1, HNRNPAB, GOLGA6A,
PPIL4, PPARA, HEATR9, ADAMTS17, MYH10, LRRN1, PPDPF, SAMD9L, TWIST1, CCNG2, ZBTB49, HEMK1, RPL29, SLC12A6, POLR1C, RUBCNL, ATAD2B, CDYL, SLC7A6, ICAM3, HDAC2, NFS1, SPATS2, CTSG, ESRP2,
GPS2, ABHD16A, IP6K3, ZFAND1, SLC25A39, DNMBP, TEX47, COX19, TET2, FAM194C, CRYAB, MALT1, CHKA, THAP2, LOC100506127, TNNI1, MYEF2, ACOT4, ANKMY1, SGF29, MYOM3, TEAD2, PARVG, CCR6, ALDH1A3,
RNF31, HDHD5, GADD45GIP1, DGKA, MVP, SNU13, TMEM132A, GPC3, CHRNA7, LRRK2, DPRX, CSTF1, FOXR1, CCDC102B, REXO2, PTCH2, C16orf86, ZC3H4, KIAA1143, ZNF417, CHMP2B, CRABP2, P2RY13, DCLRE1A, UBE2J2,
ATP11B, CYP2A13, GMDS, KIF17, ARHGAP23, PRR5-ARHGAP8, RPS16, FPR1, MROH9, RPS2, RBM42, ZNF560, MAPDA, CA1, EIF2S3B, YWHAB, LOC388813, SLC17A5, GIPC3, AFM, TOM1, BIN2, OXSM, SND1, BEX1,
PRKD1, AZIN2, RBM8A, TSR2, PCGF6, METTL23, SUPV3L1, PPP1CB, BTG2, CFAP96, ZNF182, PMF1, TP53RK, PLLP, RELCH, RAD54L2, RPL7A, LYST, NECAP1, RAB35, GSTM5, DYNAP, DNAI4, ISOC1, SKOR2,
OVOL3, PITPNC1, NCOA2, GOLGA8Q, TXNL1, PSMD10, WBP4, CCDC190, ELL, MED15, STUB1, ELF4, FAM163B, DIAPH2, TAAR1, CLDN6, MUM1, HYOU1, CLEC18C, VCPKMT, P2RY4, LINC02914, ENPP7, NFKBIL1, CYP20A1,
ZNF280B, OR2K2, MMP26, JADE1, ERN2, SYT12, KCNRG, LLPH, CD99, ZNF845, EXTL3, SCAI, TMIGD1, CES1, SURF2, STK17B, PAK3, PCP4, POLA1, MRPL47, MRM2, AMPD1, OBP2A, CD1A, SLC35D3,
GARIN1B, CCDC138, CPED1, VAV3, BRPF1, ZC3HC1, NDUFAF5, PNPLA5, FSTL3, PRSS42P, CLN8, TPM1, FANCD2, ZNF526, NUBP2, MYO5A, BAZ2A, COLGALT1, SERPINF1, FIGN, CARS1, SMAD9, SUMO1, R3HDML, CCL4,
LIPJ, RPUSD1, SMG8, PHAX, PLPP5, SYNDIG1, PRPF19, HTR2B, FIGNL1, LPP, TRIM10, FES, CD79B, SBNO1, GLT8D2, SLC14A2, ATP5MJ, NEUROD2, PTGR3, CDRT15P3, HELZ, IL6R, SLC26A1, TMEM150A, TTC5,
PABPC3, PCK1, EPN2, BCAP31, SLC25A2, CENPB, MAP3K8, PABPC1L, IGHV3OR16-10, ZNF136, GRAMD2A, TRMU, DEFB116, RCN3, HMCN2, ATXN1, XAGE2, LDLRAP1, ATP1A3, TEKT5, NECAB1, RNF148, PRMT3, ZNF19, KIT,
SPATA46, HNRNPA1L2, PPFIA4, SH2B2, HNRNPDL, POU6F2, BATF2, HPSE2, TRMT2A, GGT5, NPB, ALDH6A1, AFP, SNCAIP, AOC2, CRTAM, FKSG49, TBL1X, ZCCHC17, MIPEP, BRICD5, CSDE1, CYP2A7, ZNF226, IFRD2,
GCH1, GUCY2F, PSMD1, NDUFA8, BMAL1, SLC2A4RG, MFHAS1, GLI2, RHBDD2, PAEP, ZKSCAN8, CERCAM, FAM185A, SCARB2, SELENON, FKBP6, SUMO2, PSG4, BCR, P2RY14, EDEM3, ADD3, KLHL8, HMGB3, H1-3,
TPSAB1, GJC1, ADI1, E2F1, KPRP, FTMT, KRT12, NUDCD2, MANEAL, ACOT11, GATD3, OR2V1, PRMT2, TNIP3, RASSF4, RUNDC3B, BTNL3, GBP7, SNED1, SEPTIN12, PIGH, MSRA, SEMA4B, AMFR, MTURN,
GABRG3, ZNRF1, MLXIP, ZNF787, RBL2, AIF1, FEM1B, C1orf52, COG4, GOLPH3, GNAL, ARL2, TAGLN, ZNF766, CTNNBL1, FAM133B, FAM171A2, IL4R, CFAP263, TNR, H2BC11, PTCHD3, TGM4, ALG12, TLCD3B,
ITGAX, BCL2, PAQR4, PUM2, LPO, NXPH4, ISLR2, JPT2, LINC01560, PHF7, GGA3, RPS4Y2, SMURF2, RIOK3, LAMP2, ZNF69, PAFAH1B3, CCDC157, LRCH1, LOXL3, QTRT2, COL11A1, DYRK1B, ACTL6B, TRAP1,
STYXL1, CISD3, COL18A1, CAPRIN1, MTERF1, SNTA1, INTS4, TM6SF2, FGFR1OP2, CACTIN, RIN3, LHFPL3, HACL1, MANSC4, BCL6, ZKSCAN7, ICAM1, GATC, BANP, NUDT8, ANGEL2, TFRC, PUM3, ARHGAP22, GARIN3,
ARK2N, PSMC3, OXTR, ZCCHC24, ZNF780A, CXCL8, DDX60L, SETBP1, TEX9, ITM2A, EVI2A, FAM216B, VLDLR, ADAM9, ABCA1, PRDM14, CDCA8, SCFD1, MTHFSD, TSPAN31, YPEL5, CCNL2, DDX5, FANCB, ARHGEF10L,
PLEKHO1, TMEM132C, TMEM245, NKX3-1, ATG5, PRSS3, NIPAL3, RBBP6, RCAN3, BPIFB1, RTN2, CRLF3, CCDC182, PFDN4, MACROH2A2, SLC45A3, TMED3, NME9, FOXH1, KDR, CCDC7, ZNF335, ARHGAP31, BBOX1, SFXN3,
USP18, SCPEP1, HDC, LRRC8B, SMARCA1, ZNF540, F2RL2, S100A6, MAS1L, TCL1B, KBTBD12, ARL4C, GNG5, SMC4, NPTX2, IMPA2, ERCC8, NHERF4, APOBEC4, RASSF7, SLC17A8, ACSS3, SP110, MCAM, GRAMD2B,
TIA1, LILRB3, DORIP1, NCOR1, CYP2F1, CXCL2, VPS45, SIPA1, RUFY3, CYTH1, PPIAL4C, RPS8, COQ10A, PLD2, ICA1, ZDHHC16, FCGR1A, IRF8, HHEX, MCCC2, ORC6, STING1, ACOT7, IFT81, PIGG,
TRPA1, C5orf22, CDH2, PRKCE, NDUFS3, TMEM98, LAMB3, MPO, REEP4, SKA3, RPSA2, FCHO1, OSER1, AHSG, ADPRH, AGAP10P, RFC1, EFCAB10, KRABD2, C6, SRRM1, TRAF3, SLC71A2, RPL15, Q5VXX5,
MAP3K7, AGBL2, RRP12, DOCK2, MAGEA4, TXNDC5, EPGN, HMGA1, PRAM1, DCD, CCDC47, TMEM41A, RPL3L, ETV3, DCX, SPRYD7, QRFP, KRT81, HELQ, S100A9, ATG13, SEC24A, CRIPT, KLF8, ZNF835,
DIPK1A, CTNNA2, DNASE1L2, TJP2, TYMS, NXT1, C4B, PPP1R1C, G6PD, MICU2, LINGO3, TMEM252, RNF126, APCS, G2E3, KCNMB2, VSIG10L, IRAK3, PPM1B, SMYD1, NDUFA11, TCAF1, EPC1, MIEF2, FGD2,
PON3, STK11, PPP1R21, ZNF528, SPECC1, TCF7L1, WDR11, SYCP1, GABBR2, IL12B, PTGER4, SOD1, PSTK, OTC, HAUS3, KLHDC7A, CEP55, MXD4, P4HA3, DNAJC22, PTX3, RETREG1, WDR12, DNAJB1, CNKSR3,
INIP, TAF5, SHISA6, PSMG2, USP33, PM20D2, REN, ACTN4, DKC1, DNPH1, RAF1, MED30, LINC02898, CACNB1, ORAI2, MPP3, NOSIP, L1CAM, RPS10, AANAT, C16orf78, EYA2, TMEM221, FHOD3, GEMIN2,
GALNT18, BASP1, TAFA5, ACBD5, TM4SF18, POC1B, SMPD2, PDPR, PRRG1, LRRC20, VTI1B, DNAJC16, BICRAL, ADH6, PDCL2, SMC6, CAMK2N2, KPNA3, IGF1R, PRKD2, KLF11, RAPH1, TSHR, NT5DC3, CHCT1,
PDSS2, KRTAP8-1, SUN1, USE1, LRRC14B, LAMC1, UBA2, ELOVL1, MFSD2A, LAYN, ITGB3BP, HMSD, P3H2, RAB37, C18orf63, XCL2, SSB, S1PR1, GOLGA1, NKAP, JAKMIP1, DNAAF5, APBB1, TNC, EIF3C,
PLA2G2C, RARA, PIH1D2, PDS5A, ACAD9, PGLS, PSMC5, PBX3, MGAT1, HOXD9, SNX17, LVRN, MFRP, RPL26L1, LENG1, PTMS, PAK1, APOC3, NDUFA7, KCNQ3, NOSTRIN, SLC38A9, CATSPERG, CPEB3, FAM170A,
FGG, NSD2, ATP5MF, ZFC3H1, PPP3R1, PROSER2, UBR4, UQCRC1, TPST1, LOC124907423, TADA3, POLR3E, FBXW7, PCSK2, CDO1, PCDHB1, NAPG, GIN1, GSTO1, USP19, AP3B2, TMEM176B, ATP5F1A, IFT27, METTL18,
ABHD4, MTHFS, AP2A2, ENPP6, HIBADH, KIAA1217, CRYBB3, MAP4K3, GPR21, UBA1, POGZ, SLC27A3, RGS5, FZD4, PDE5A, ARL5C, CCDC85C, LIFR, RBPJ, DNAJC10, C15orf40, ACOT8, B4GALT5, SPIRE2, OR8U3,
GORAB, GLP1R, LGALS9B, SGCD, ENTPD2, TNNT3, FGD1, ZBTB4, KRT33A, YEATS2, SLC35F6, ZFP64, TTC31, CEP112, RPS7, ABR, STAC3, ITLN1, BRDT, PALS1, MRPL52, PSMG4, RIT1, ARFGEF3, FAM21D,
TNFRSF21, GEMIN6, CLEC4M, KIAA0087, FDX1, ADPRS, GAL3ST1, CYP2C9, MYC, FETUB, FN3KRP, APEX1, HPRT1, EIF3J, DNAH7, ANKRD2, ACP5, KDM6B, CHST9, KIAA1191, EVC, MALRD1, BRAT1, TEKT2, ZFYVE26,
TAF3, NSG1, MACROH2A1, ALG1, HRG, HBA1, VDAC1, RELL1, CEACAM4, ZNF292, MTM1, KXD1, KRT27, IFT54, LOC100286914, MCUR1, NME3, ALDH2, SUV39H2, DDOST, ZBTB41, WDR37, GADD45B, ABHD10, ANKFY1,
TOB2, LMCD1, DCAF6, ADD1, CBFB, ANAPC15, KIAA0586, GPR156, CDIP1, MIER1, E7ENX8, MAVS, YTHDF1, MRPL36, IDE, PET100, KRT38, EXT2, SKP2, YIPF3, SCARA5, RAP2B, TJP1, ABCB8, IMMP2L,
ITGA3, SORBS3, EIF4G3, CLGN, GGH, NKPD1, MORN1, STX16, TRAF6, ESRP1, DLG3, PTPN3, ECD, SLC30A8, PTK6, CPPED1, SNX20, KRABD3, MS4A4A, FIMP1, ACAN, CARINH, S100A3, IL33R, SORBS1,
SLC31A1, CRLS1, PPP1R13L, RNASE11, CHMP7, ALOX5, FAM13C, UTP15, TSSK4, GNAS, HDGFL1, WRAP73, RPP14, SEC11C, KISS1R, PTPN12, VPS25, CRIP3, G6PC3, PPP1R14B, SPICE1, CHRNB2, USP12, LAMA1, PGBD2,
PDE9A, SHOC2, PITHD1, ATP6V1G1, IKBIP, NDST4, RPL17-C18orf32, DHX36, PPP1R42, HNRNPH2, TRMT44, SHROOM3, FAT3, FBXO16, TREML4, DNMT3B, DNAH9, RBM24, ZNF805, ZNF74, AKAP11, GNAI2, AFF3, RAG2, KRT222,
OMA1, CCDC175, LTBP2, MAP3K3, BMI1, SEC23B, PRKD3, FAP, RAB43, CFHR3, MRPL3, FCGR1BP, PRRC2C, FLNC, HS3ST3B1, ZNF497, HSPA1A, LGR4, CCDC38, IL2RB, ATP6V0D2, SELENOI, TMEM182, IQCF1, SPECC1L,
SLF1, AEBP1, NKTR, UNC119B, ENO1, TNFRSF17, FIRRM, ABCB9, SPSB3, FAM241A, LDAF1, ABLIM1, LRRIQ4, SCN1A, BAG2, MYH1, STK32C, C16orf96, MAGEH1, REC8, CT62, MYLIP, FAM25A, ZNF354A, FYRD1,
P4HA1, PRPSAP1, NPC1, TCTN1, TMEM59, DNTT, AQR, OR2V2, SDHD, STXBP4, CDC42EP5, EMC4, GMPR2, DHX33, STARD4, MT-ATP8, EDDM3A, RWDD1, KLK1, VAMP1, INTS5, CCL18, CASD1, SGTA, PGLYRP4,
GARRE1, FFAR4, METTL25B, ASAH2, SEPTIN6, NBEA, RPP30, CARD14, IL3RA, C1QB, NRBP1, LAP3, CMTM2, PYGO1, BEST3, CPSF1, FUS, NANOG, MAPK1IP1L, ATP5MG, SPRYD3, LAMA5, MT-ND2, CIMIP1, MAP3K11,
LGALS9, ZP3, PLPP2, KLRG2, PRDX5, ZNF8, PTTG1, UBE4B, VPS8, SNX18, INPP5B, HLTF, PLAU, ZNF277, LAS1L, UGT2B7, GOPC, RIMBP3, ZFX, AKR1C4, IL25, TNNI3K, CNTF, SLC16A6, TWF2,
CD72, CNR1, SCG3, MASP2, FBXO11, GPHN, UBALD1, PCSK4, ABHD15, HAND2, IGFLR1, LEPR, AASDH, MYL12B, KATNA1, IFFO2, DCAF4L1, SLC2A14, ZNF543, GAD1, NADK2, HHLA2, ZNF37A, FAAP20, NAPRT,
MS4A13, SMARCD1, PSMG3, PGAM1, QRICH2, SLC13A5, SERTAD3, FJX1, CDK7, CEP170, IGFBP6, RETNLB, SLC25A40, STT3B, TSBP1, PAMR1, ZNF557, BICD1, CLDN2, ACSS2, IFT74, GARS1, ZNF587, OTOP1, UFSP2,
KIAA1671, MRNIP, TGFBR1, C1orf167, ATP6V0D1, TMEM87B, SENP5, PKP4, HERPUD1, EDEM1, SLC30A6, GCN1, TMEM53, ARSD, BLVRA, RNF10, ZMAT1, LRRC8A, RUFY2, ANKRD13D, GSN, PRSS27, SLC16A3, CCDC144NL, SMYD5,
GJC2, TUSC3, TICAM1, NDUFB11, NYAP1, ZSCAN23, GOLGA5, BDP1, HSPA5, DHCR24, ZNF653, MR1, ZNF451, RCHY1, CAMK1, RUVBL2, PSPH, PREB, CNPY3, SANBR, NXPE1, NAT9, ITSN2, PIEZO2, ZFYVE27,
KIF26A, KCNJ15, SRP54, LEO1, POGLUT2, ACP7, RFT1, HMGN3, GRB7, CASP4, CYB5D2, SLC26A6, SDAD1, PARK7, TMEM267, NCOA6, UNC45A, PRKAR2B, SARS1, MAN1A2, IPO5, TDP1, SYT14, PTGES, DYNLL2,
BCL2L10, ZNF827, GPR180, NUP62, CKAP5, TMSB4XP4, ADSS1, PRKCA, CACFD1, APOL2, ANKFN1, CACNA1G, CDH20, CXCL6, CFAP90, MAPKAPK5, CDK6, PPP2R1A, RSAD1, ZNF264, GSDMA, COX18, DCUN1D5, NT5C2, FAM234A,
LZTS3, CD33, HDAC6, USO1, NAAA, STARD7, CFHR1, GRN, CCNDBP1, AGTPBP1, ZNF414, HLA-F, TM9SF1, COL16A1, LRRC61, NDUFV2, SEMA3F, ECHDC3, MADD, AUH, CHMP4B, CADPS2, USP36, SEC62, SKP1,
DTWD1, TATDN1, CDK19, PTGES2, ELK1, OASL, CSMD3, CIZ1, SELENOH, RAB3IL1, RAB12, ZNF430, RHOA, FUT3, RAB13, EXOSC5, CPS1, MDGA1, TMEM70, ARR3, RDH16, ST8SIA6, MARK3, RLIG1, HAPLN4,
SLC35B3, AP4E1, WFIKKN2, FANCI, CDV3, TNFRSF8, MST1L, ZDHHC5, TYW5, DEFB119, ACTG1, ACO2, MTRFR, IFT20, DEDD, MBLAC2, CAPN2, MED9, GPRIN1, FAM110B, NFATC2, RENBP, FBXO46, RRP1, TRPC4AP,
HNRNPC, TBC1D9B, CORO1B, TAB2, LDLR, RHOG, RAB39A, IGFBP1, FKBP2, CFAP299, INHA, LIN7B, RAD9A, CD36, BRD8, DENND4A, XAGE5, IWS1, CEP15, GNE, ABRACL, MLANA, KHDC3L, ALKBH7, ITCH,
ASAH2B, PTGER2, ADIPOQ, TMEM39A, PDCD1, RFLNB, ENOSF1, AFAP1L1, EPOP, OR52E4, TNK2, CDC6, CYBA, NUDT10, SULT1A2, PPP4R4, ATR, BSPRY, CEP20, TUBE1, EPB41L3, RER1, UBXN10, ZNF397, APOE,
RABL6, FAS, DTD2, THAP4, CCDC43, THBD, SOCS4, HGD, CTTNBP2, ASPHD1, RIOX2, SERPINA3, KRT25, DPPA2, ZNF573, E7EP86, PRKDC, SSRP1, RASD1, C7, VEPH1, BOLA2B, CFAP68, SNX30, XPNPEP3
